Aortic Aneurysm, Thoracic
Homo sapiens, Comparative Toxicogenomics Database

Identifier: MESH:D017545

Marker or mechanism genes (7):
- ACTA2 (actin alpha 2, smooth muscle): PMID 17994018
- FBN1 (fibrillin 1): PMID 21909107
- MMP2 (matrix metallopeptidase 2): PMID 16159824
- MMP9 (matrix metallopeptidase 9): PMID 16159824
- ROBO4 (roundabout guidance receptor 4): PMID 30455415
- TGFB2 (transforming growth factor beta 2): PMID 22772368, 22772371
- TGFBR2 (transforming growth factor beta receptor 2): PMID 16027248
